Organism: Arabidopsis thaliana
Source: Gene Ontology annotations
Aspect: molecular function
Evidence codes: IDA direct assay; IEA electronic annotation

Genes annotated directly (1):
- FHIT (FRAGILE HISTIDINE TRIAD): enables, IDA PMID:18694747; IEA

GO term: adenosine 5'-monophosphoramidase activity
Catalysis of the reaction: adenosine 5'-monophosphoramidate + H2O = AMP + NH4+. Other substrates include AMP-morpholidate, AMP-N-alanine methyl ester and AMP-alpha-acetyl lysine methyl ester.
Identifier: GO:0043530
Synonyms: adenosine 5' monophosphoramidase activity; adenosine 5'-monophosphoramidate hydrolase activity
Parent terms: is a hydrolase activity, acting on carbon-nitrogen (but not peptide) bonds, in linear amides
